# BCOR complex

Organism: Canis lupus familiaris
Source: Gene Ontology annotations
Aspect: cellular component
Evidence codes: IEA electronic annotation

A protein-containing complex that monoubiquitinates histone H2A on K119, thus it facilitates the maintenance of the transcriptionally repressive state of some genes, such as BCL6. It consists of the corepressor BCOR or BCORL1, a Polycomb group (PcG) and a SCF ubiquitin ligase subcomplexes. In mammals, the core subunits of the complex include the PcG and PcG-associated proteins NSPC1, RING1, RNF2, and RYBP and the components of the SCF ubiquitin ligase, SKP1, and FBXL10.

Genes annotated directly (1):
- BCOR (BCL6 corepressor): part of, IEA

Identifier: GO:0140261
Synonyms: BCL6 corepressor (BCOR) complex; BCOR/BCORL1 complex; non-canonical BCOR-PRC1.1 complex; non-canonical PRC1-BCOR complex; PRC1.1 complex
Parent terms: is a nuclear ubiquitin ligase complex
